Organism: Candidozyma auris
Source: Gene Ontology annotations
Aspect: molecular function
Evidence codes: IEA electronic annotation

Genes annotated directly (1):
- B9J08_002385: enables, IEA

GO term: mismatch base pair DNA N-glycosylase activity
Catalysis of the removal of single bases present in mismatches by the cleavage the N-C1' glycosidic bond between the target damaged DNA base and the deoxyribose sugar. The reaction releases a free base and leaves an apurinic/apyrimidinic (AP) site.
Identifier: GO:0000700
Parent terms: is a DNA N-glycosylase activity
